Gene list: e2f3
Organism: Homo sapiens
Source: Harmonizome dataset GeneRIF Biological Term Annotations
Set type: biological term
Association: gene-biological term associations from literature-supported statements describing functions of genes
Measurement: association by literature curation
E2F transcription factor 3. This gene encodes a member of a small family of transcription factors that function through binding of DP interaction partner proteins. The encoded protein recognizes a specific sequence motif in DNA and interacts directly with the retinoblastoma protein (pRB) to regulate the expression of genes involved in the cell cycle. Altered copy number and activity of this gene have been observed in a number of human cancers. There are pseudogenes for this gene on chromosomes 2 and 17. Alternative splicing results in multiple transcript variants. [provided by RefSeq, Mar 2013] (NCBI Entrez Gene Database, 1871)

Genes (36):
ABL1 ATAD2 AURKA BRCA1 CCND1 CCND3 DEK E2F1 E2F2 E2F3 E2F4 EWSR1 FLI1 HDAC1 HELLS HIF1A IGF2 KIF14 KMT2A MIR141 MIR200B MIR20A MIR210 MIR29A MIR34A
MIR363 MIR449B MIR503 NEK2 PUM1 PUM2 RAD18 RYBP SIRT1 TFE3 TRIM28
